Organism: Homo sapiens
Source: miEAA, miRTarBase mature

microRNAs (8):
hsa-miR-4750-3p hsa-miR-7114-3p hsa-miR-4663 hsa-miR-1199-5p hsa-miR-6807-5p hsa-miR-6751-3p hsa-miR-4732-3p hsa-miR-1180-5p

microRNA set: RGS11
